# embryonic skeletal joint morphogenesis

Organism: Homo sapiens
Source: Harmonizome dataset GO Biological Process Annotations
Set type: biological process
Association: gene-biological process associations from curated gene annotations
Measurement: association by literature curation

The process in which the anatomical structures of skeletal joints are generated and organized during the embryonic phase. A skeletal joint is the connecting structure between the bones of the skeleton. (Gene Ontology, GO_0060272)

Genes (13):
- AXIN1 (axin 1)
- OSR2 (odd-skipped related transciption factor 2)
- HOXC11 (homeobox C11)
- BMP4 (bone morphogenetic protein 4)
- COL2A1 (collagen type II alpha 1 chain)
- HYAL1 (hyaluronidase 1)
- BMP7 (bone morphogenetic protein 7)
- SHOX2 (SHOX homeobox 2)
- HOXD11 (homeobox D11)
- CTNNB1 (catenin beta 1)
- HOXA11 (homeobox A11)
- OSR1 (odd-skipped related transcription factor 1)
- NOG (noggin)

Link: http://amigo.geneontology.org/amigo/term/GO:0060272
